Organism: Canis lupus familiaris
Source: Gene Ontology annotations
Aspect: biological process
Evidence codes: IBA biological aspect of ancestor; IEA electronic annotation

Genes annotated directly (2):
- NEUROD4 (neuronal differentiation 4): involved in, IBA; IEA
- LAMA1 (laminin subunit alpha 1): involved in, IBA; IEA

Genes annotated directly: involved in, IEA (8):
- FBN1 (fibrillin 1)
- FBN2 (fibrillin 2)
- PAX6 (paired box 6)
- CEP290 (centrosomal protein 290)
- PRSS56 (serine protease 56)
- STRA6 (signaling receptor and transporter of retinol STRA6)
- CHD7 (chromodomain helicase DNA binding protein 7)
- HES5 (hes family bHLH transcription factor 5)

Further genes annotated to more specific terms (92):
SOX11, OPN4, ZHX2, BMPR2, SLC1A1, A0A8I3N3D5, CRYBA1, LOC609894, FZD5, BFSP1, TBX2, LRP5, FZD4, ALDH1A3, SAMD7, SOX12, TWIST1, KRT12, TH, RP1L1, CRYBB1, PRICKLE1, EPHA2, CRYBG3, IFT122,
PDGFRA, HDAC1, TFAP2B, PTF1A, DRD2, RDH13, CRYAA, FOXE3, CRYBA4, CRYGS, CALB1, HIPK2, SAXO6, NF2, ATF4, CRB1, CRYGN, RPGRIP1L, RD3, TBC1D32, RS1, THY1, TENM3, RP1, CRYGA,
SMARCD3, LHX1, OPN5, CRYBB2, PHACTR4, TGFB2, SIX3, CRYGC, TMOD1, CLDN19, NHS, LCTL, NRL, CRYBA2, PDE6A, SOX4, MED1, INHBA, CRB2, CRYGB, PDE6B, DCX, SDK2, ANGPTL7, TDRD7,
PROX1, CRYGD, HSF4, SLC6A3, PROM1, COL4A1, RPGRIP1, PAX4, USH1C, MAF, SOX9, CLDN3, C12orf57, ZNF513, PDGFRB, CRYBB3, ATOH7

GO term: camera-type eye development
The process whose specific outcome is the progression of the camera-type eye over time, from its formation to the mature structure. The camera-type eye is an organ of sight that receives light through an aperture and focuses it through a lens, projecting it on a photoreceptor field.
Identifier: GO:0043010
Parent terms: is a eye development
Child terms with annotated genes: lens development in camera-type eye (32); trabecular meshwork development (1); embryonic camera-type eye development (11); camera-type eye morphogenesis (40); retina development in camera-type eye (44); eyelid development in camera-type eye (6); cornea development in camera-type eye (5); hyaloid vascular plexus regression (5)
